transepithelial water transport
Canis lupus familiaris, Gene Ontology annotations

The directed movement of water (H2O) from one side of an epithelium to the other.

Identifier: GO:0035377
Parent terms: is a water transport; is a epithelial fluid transport
Aspect: biological process
Evidence codes: IEA electronic annotation; ISS sequence or structural similarity

Genes annotated directly (3):
- AQP1 (aquaporin 1): involved in, ISS; IEA
- CFTR (CF transmembrane conductance regulator): involved in, IEA; ISS
- PKP1 (plakophilin 1): involved in, IEA
